Organism: Candida tropicalis MYA-3404
Source: Gene Ontology annotations
Aspect: cellular component
Evidence codes: IEA electronic annotation

Genes annotated directly (1):
- CTRG_00683 (uncharacterized protein): located in, IEA

GO term: endoplasmic reticulum-plasma membrane contact site
A contact site between the endoplasmic reticulum membrane and the plasma membrane, structured by bridging complexes.
Identifier: GO:0140268
Synonyms: endoplasmic reticulum-plasma membrane contact junction; EPCS; ER-plasma membrane contact site; ER-PM contact site
Parent terms: is a organelle membrane contact site
